Organism: Homo sapiens
Source: Rat Genome Database disease ontology annotations
Evidence codes: EXP inferred from experiment; IAGP association of genotype and phenotype

Genes annotated directly (1):
- TNNC1 (troponin C1, slow skeletal and cardiac type): EXP from CTD; IAGP from ClinVar; IAGP from OMIM; 12 more

Disease: dilated cardiomyopathy 1Z
A dilated cardiomyopathy that has material basis in mutation in the TNNC1 gene on chromosome 3p.
Identifier: DOID:0110434
Synonyms: CMD1Z
Parent terms: is a monogenic disease; is a dilated cardiomyopathy
